Organism: Rattus norvegicus
Source: Rat Genome Database disease ontology annotations
Evidence codes: ISO sequence orthology

Genes annotated directly (1):
- Kif7 (kinesin family member 7): ISO from ClinVar PMID:25741868

Disease: Short-Limb Skeletal Dysplasia with Severe Combined Immunodeficiency
Identifier: DOID:9001875
Synonyms: SLSD with SCID; so-called achondroplasia and severe combined immunodeficiency
Parent terms: is a achondroplasia; is a severe combined immunodeficiency
